# Hormone sensitive prostate cancer

Organism: Homo sapiens
Source: DisGeNET, all sources
Class: Neoplastic Process

Score 0.1 to 0.3 (1):
AR

Score below 0.1, mostly text-mined (26):
KLK3, BCL2, CAV1, CHD1, DPYD, ACSL3, FOLH1, NR6A1, HSD3B1, IL6, MME, PTEN, ST3GAL2, SPP1, TGFBI, PIR, TACC2, UBE2C, MMRN1, KDM1A, FOXP1, CD274, SLC9A9, BCAR4, MIR455,
MIR222HG

UMLS: C4302896
